immaturity
Homo sapiens, Harmonizome dataset GeneRIF Biological Term Annotations

Set type: biological term
Association: gene-biological term associations from literature-supported statements describing functions of genes
Measurement: association by literature curation

Genes (9):
- ACHE (acetylcholinesterase (Yt blood group))
- ANGPT2 (angiopoietin 2)
- ATP1A1 (ATPase Na+/K+ transporting subunit alpha 1)
- IL3 (interleukin 3)
- KLRC1 (killer cell lectin like receptor C1)
- PLAT (plasminogen activator, tissue type)
- S100B (S100 calcium binding protein B)
- TGFB1 (transforming growth factor beta 1)
- TMED5 (transmembrane p24 trafficking protein 5)
